# SCARNA10

Organism: Homo sapiens
Source: miEAA, NPInter mature

microRNAs (48):
- hsa-miR-374c-5p
- hsa-miR-2116-3p
- hsa-miR-302d-3p
- hsa-miR-938
- hsa-miR-614
- hsa-miR-4326
- hsa-miR-22-3p
- hsa-miR-1913
- hsa-miR-935
- hsa-miR-4458
- hsa-miR-302b-3p
- hsa-miR-1291
- hsa-miR-145-3p
- hsa-miR-324-3p
- hsa-miR-1972
- hsa-miR-600
- hsa-miR-1915-3p
- hsa-miR-655-3p
- hsa-miR-106a-3p
- hsa-miR-369-3p
- hsa-miR-196b-3p
- hsa-miR-1260b
- hsa-miR-144-3p
- hsa-miR-892c-3p
- hsa-miR-15b-3p
- hsa-miR-649
- hsa-miR-18a-3p
- hsa-miR-96-3p
- hsa-miR-138-1-3p
- hsa-miR-29b-1-5p
- hsa-miR-578
- hsa-miR-3148
- hsa-miR-4292
- hsa-miR-3187-3p
- hsa-miR-1266-5p
- hsa-miR-148a-3p
- hsa-miR-29b-2-5p
- hsa-miR-770-5p
- hsa-miR-508-3p
- hsa-miR-1260a
- hsa-miR-371a-3p
- hsa-miR-146b-3p
- hsa-miR-4500
- hsa-miR-874-3p
- hsa-miR-27a-3p
- hsa-miR-346
- hsa-miR-186-3p
- hsa-miR-328-3p
